# GUCUGGG

Organism: Rattus norvegicus
Source: miEAA, miRBase Seed family mature

microRNAs (1):
rno-miR-3075
